Organism: Escherichia coli K-12 MG1655
Source: iModulonDB, dataset modulome
Method: independent component analysis of an RNA expression compendium
Expression variance explained: 0.38%

Member genes:
- dnaK (b0014): chaperone protein DnaK [Post-translational modification, protein turnover,and chaperones]
- dnaJ (b0015): chaperone protein DnaJ [Post-translational modification, protein turnover,and chaperones]
- insL-1 (b0016): IS186/IS421 transposase [Replication, recombination and repair]
- lon (b0439): Lon protease [Post-translational modification, protein turnover,and chaperones]
- htpG (b0473): chaperone protein HtpG [Post-translational modification, protein turnover,and chaperones]
- cnoX (b0492): chaperedoxin [Post-translational modification, protein turnover,and chaperones]
- insL-2 (b0582): IS186/IS421 transposase [Replication, recombination and repair]
- ybeD (b0631): DUF493 domain-containing protein YbeD [Function unknown]
- lnt (b0657): apolipoprotein N-acyltransferase [Cell wall/membrane/envelope biogenesis]
- ybeX (b0658): CorC-HlyC family protein YbeX [Inorganic ion transport and metabolism]
- ybeY (b0659): endoribonuclease YbeY [Translation, ribosomal structure and biogenesis]
- ybeZ (b0660): PhoH-like protein [Signal transduction mechanisms]
- macB (b0879): ABC-type tripartite efflux pump ATP binding/membrane subunit [Defense mechanisms]
- hspQ (b0966): heat shock protein, hemimethylated DNA-binding protein [Function unknown]
- bssS (b1060): regulator of biofilm formation [Function unknown]
- mfd (b1114): transcription-repair coupling factor [Replication, recombination and repair]
- ycjX (b1321): DUF463 domain-containing protein YcjX [Function unknown]
- ycjF (b1322): conserved inner membrane protein YcjF [Function unknown]
- ldhA (b1380): D-lactate dehydrogenase [Energy production and conversion]
- gapA (b1779): glyceraldehyde-3-phosphate dehydrogenase A [Nucleotide transport and metabolism]
- yeaD (b1780): putative aldose 1-epimerase YeaD [Carbohydrate transport and metabolism]
- htpX (b1829): zinc dependent endoprotease [Post-translational modification, protein turnover,and chaperones]
- insL-3 (b2394): putative IS186/IS421 transposase [Replication, recombination and repair]
- clpB (b2592): ClpB chaperone [Post-translational modification, protein turnover,and chaperones]
- grpE (b2614): nucleotide exchange factor GrpE [Post-translational modification, protein turnover,and chaperones]
- rpoD (b3067): RNA polymerase, sigma 70 (sigma D) factor [Transcription]
- rlmE (b3179): 23S rRNA 2'-O-ribose U2552 methyltransferase [Translation, ribosomal structure and biogenesis]
- zntR (b3292): DNA-binding transcriptional activator ZntR [Transcription]
- yhdN (b3293): conserved protein YhdN [Function unknown]
- tusB (b3343): sulfurtransferase complex subunit TusB [Translation, ribosomal structure and biogenesis]
- yrfG (b3399): purine nucleotidase [Function unknown]
- hslR (b3400): heat shock protein Hsp15 [Translation, ribosomal structure and biogenesis]
- hslO (b3401): molecular chaperone Hsp33 [Post-translational modification, protein turnover,and chaperones]
- nfuA (b3414): iron-sulfur cluster carrier protein NfuA [Post-translational modification, protein turnover,and chaperones]
- rsmJ (b3497): 16S rRNA m(2)G1516 methyltransferase [Translation, ribosomal structure and biogenesis]
- prlC (b3498): oligopeptidase A [Amino acid transport and metabolism]
- mutM (b3635): DNA-formamidopyrimidine glycosylase [Replication, recombination and repair]
- ibpB (b3686): small heat shock protein IbpB [Post-translational modification, protein turnover,and chaperones]
- ibpA (b3687): small heat shock protein IbpA [Post-translational modification, protein turnover,and chaperones]
- hslU (b3931): ATPase component of the HslVU protease [Post-translational modification, protein turnover,and chaperones]
- hslV (b3932): peptidase component of the HslVU protease [Post-translational modification, protein turnover,and chaperones]
- fxsA (b4140): protein FxsA [Function unknown]
- groS (b4142): cochaperonin GroES [Post-translational modification, protein turnover,and chaperones]
- groL (b4143): chaperonin GroEL [Post-translational modification, protein turnover,and chaperones]
- miaA (b4171): tRNA dimethylallyltransferase [Translation, ribosomal structure and biogenesis]

iModulon: RpoH iModulon
Regulator: RpoH
Function: Global heat shock response during log-phase; response to high temperature and/or misfolded proteins
Category: Temperature Shock
Overlap with the known regulon: precision 87%, recall 28%
